microRNA set: Lymphoma, Mantle-Cell
Species: Homo sapiens
Database: miEAA, HMDD precursor

microRNAs (13):
hsa-mir-15a, hsa-mir-15b, hsa-mir-16-1, hsa-mir-17, hsa-mir-18a, hsa-mir-19a, hsa-mir-19b-1, hsa-mir-20a, hsa-mir-20b, hsa-mir-223, hsa-mir-26a-1, hsa-mir-26a-2, hsa-mir-92a-1
